positive regulation of eukaryotic translation initiation factor 4F complex assembly
Canis lupus familiaris, Gene Ontology annotations

Any process that activates or increases the frequency, rate or extent of eukaryotic translation initiation factor 4F complex assembly.

Identifier: GO:1905537
Synonyms: positive regulation of eIF-4F assembly; positive regulation of eIF4F assembly; up regulation of eIF-4F assembly; up regulation of eIF4F assembly; up regulation of eukaryotic translation initiation factor 4F complex assembly; up-regulation of eIF-4F assembly
Parent terms: is a positive regulation of protein-containing complex assembly; is a regulation of eukaryotic translation initiation factor 4F complex assembly
Regulates: positively regulates eukaryotic translation initiation factor 4F complex assembly
Aspect: biological process
Evidence codes: IEA electronic annotation

Genes annotated directly (1):
- EIF4G1 (eukaryotic translation initiation factor 4 gamma 1): involved in, IEA
